Organism: Homo sapiens
Source: Enrichr library Rummagene signatures
Set type: gene sets mined from supplementary tables of open-access papers
Resource: https://rummagene.com/

Labelled up (193):
ACSM1, ACVRL1, ADH1A, ADH1B, ADH1C, AMOT, ANKRD35, ANKS4B, APOD, ARHGAP30, ARHGAP8, ATP11A, ATP11B, B3GNT7, BCL11A, BOC, BSPRY, CAVIN2, CCDC138, CCL1, CD34, CFAP74, CH25H, CIART, CILP,
CLEC4D, CLEC7A, CNOT4, COL5A3, CRB2, CRP, CYBA, CYP2E1, CYTH4, DAO, DEPP1, DLK1, DNAH11, DNAH9, DOK2, ECM2, EGFL6, ELMO2, ENTPD3, EPSTI1, EVA1C, F2RL1, FABP3, FAM110C, FASLG,
FETUB, FGFBP1, FGFR2, FHL5, FMR1NB, FOXG1, FOXR1, FRMPD2, FRMPD2B, FRRS1, GASK1A, GCNT3, GIMAP8, GJA1, GJA3, GJB2, GPR174, GPR26, GPR34, GRAP, GRAPL, HACD4, HECW2, HEPACAM, HJV,
HMGB4, HOXA2, HPGD, HPSE, HS6ST2, HSPB8, IKZF3, IL1RAP, IL22RA1, KIF12, KIR2DL1, KIR2DL2, KIR2DL3, KIR2DL4, KIR2DL5A, KIR2DL5B, KIR2DP1, KIR2DS1, KIR2DS2, KIR2DS3, KIR2DS4, KIR2DS5, KIR3DL1, KIR3DL2, KIR3DL3,
KIR3DP1, KIR3DS1, KLB, KLHL4, KLHL6, KRT80, LAMA1, LAT2, LMX1B, LPCAT1, LRAT, LRP11, LRRC4C, LY9, LYSMD4, MAEL, MAN1C1, MCTP2, MELTF, MEOX2, MFAP5, MUC17, MUC20, MYO15A, MYO7B,
NAP1L2, NAV3, NECAB1, NKX6-1, NME8, NRP2, NTSR2, OR10A2, OR10A5, OR12D1, OR12D2, PCSK6, PEX5L, PGK2, PLG, PNOC, POF1B, PPP1R36, PPP4R4, PRLR, PRRG2, PRRX1, PTPN22, RADX, RAMP3,
RASA3, RHBDL2, RHCE, RHD, RIOK2, RYR2, SCNN1B, SCP2, SEMA3D, SIRPB1, SIRPG, SIT1, SIX4, SLC17A2, SLC35G1, SLC46A3, SLFN12, SLFN12L, SMIM12, SPATA31E1, SSMEM1, STAB1, SYT6, TAF5L, TAS2R13,
TBX1, TIPE2, TLR9, TMEM163, TMEM204, TMEM92, TSKS, TTYH2, TUBB1, USHBP1, VIPR1, VXN, WDR33, WNT3A, YEATS2, ZFPM2, ZNF366, ZP1

Set: PMC3974668-pone.0091742.s008.xlsx-Sheet1-Genes Up-Regulated At Least 2-Fold In SK-N-SH Cells
Study: PMC3974668
